# sotalol

Organism: Homo sapiens
Source: DSigDB
Evidence: PubChem bioassay activity

Targets (1):
- AR (androgen receptor): Potency 33.4915 uM
